GUSBP1
Homo sapiens, miEAA, NPInter mature

microRNAs (2):
hsa-miR-217-5p, hsa-miR-371a-3p
